microRNA set: UUGGUUG
Species: Mus musculus
Database: miEAA, miRBase Seed family mature

microRNAs (1):
- mmu-miR-5615-5p
